Organism: Homo sapiens
Source: MSigDB C2, Enrichment Map gene sets

Genes (7):
CCNE1, CDC34, CDK2, FBXW7, RB1, SKP1, TFDP1

Pathway: BIOCARTA_FBW7_PATHWAY
